GO term: signal peptidase activity
Species: Schizosaccharomyces pombe
Database: Gene Ontology annotations
Description: An endopeptidase that cleaves a hydrophobic, N-terminal signal or leader sequences from mitochondrial, secreted and periplasmic proteins.
Identifier: GO:0009003
Parent terms: is a endopeptidase activity
Aspect: molecular function
Evidence codes: IEA electronic annotation; ISO sequence orthology; ISS sequence or structural similarity

Genes annotated directly (2):
- qcr1 (MPP complex beta subunit Qcr1): enables, IEA; ISS
- sec11 (signal peptidase subunit Sec11): enables, IEA; ISO (part of protein processing); ISS
